Panc 05.04
Homo sapiens, Enrichr library DepMap CRISPR GeneDependency CellLines 2023

Set type: genes whose CRISPR knockout reduces the fitness of a cancer cell line
Resource: https://depmap.org/

Genes (224):
TRIM61, DPPA5, MAPK1, YPEL1, POGZ, TMSB10, MDM2, PPME1, ITPRID2, RNF212B, MXRA7, CTNND1, SPTSSA, PPM1G, LTB4R2, VTI1B, PTP4A2, COXFA4, CEP131, PHF12, ICE2, RUNX1, CYP4F2, MAP3K2, CATSPERD,
OR7G3, RCC1L, UBE2S, GOLGA6B, MT2A, BRI3, WDR26, ZFP69, CNOT9, ADRM1, TUBB4B, KLF5, ZFAND5, TUBG2, DUXA, RAB6A, WDR48, SLC4A5, H2AC8, CACYBP, UBA6, TRAF7, UBE2A, UAP1, IPO5,
RCOR2, SERPINF1, CDK6, UFM1, TGFBR1, KIAA1143, FAHD2A, DLG5, TAF6L, GRK2, FERMT2, GLIPR1L1, TAF1D, HAPLN4, UBE4B, MUS81, BRMS1, TLN1, BAZ1B, OR1D5, MYO1H, SEPHS2, CATSPERG, ARMC6, SRRM2,
BRK1, TYRO3, CALCOCO1, KRTAP4-3, ATP5MGL, EPOP, MDP1, CHKA, OR4K1, YTHDF2, JAZF1, DAZAP1, RANBP1, KCNJ9, H2AC7, ATP5MC2, NCKAP1, TBL1XR1, RABIF, CYP2A13, ADAT3, DUSP22, H3-3B, SLC39A10, PRDX2,
MED24, ZFP36L2, EHBP1L1, RELA, LSM12, USP18, KIF14, PCNX3, C17orf58, SMPD4, ZFP36L1, BHLHA15, MZT2A, LRRC37A3, BAP1, MAP4K2, TOX4, HAPLN2, OR2T2, OR4D9, EGFR, ZNF658, LIMD2, FAF2, SOX9,
CRK, KIF18B, SAMD4B, CCS, NISCH, SLC3A2, NASP, INHBE, BTAF1, ANXA8L1, RAB10, PSPC1, ZNF511, RDM1, TBC1D10C, CIT, SELENOH, TMEM190, FAM229A, PIGH, METTL17, CACNB3, JUND, APC, ARHGEF7,
CNOT7, ARF1, SLC25A41, EMC1, FOSL1, SERINC4, NME2, H2BC3, RRAGA, EFR3A, PPM1D, HNRNPA0, ENPP7, ANKRD17, SIGLEC11, ZNRD2, SAP130, CPAMD8, MYBL2, KRTAP10-9, TIPRL, AGAP2, SSR2, SLC25A37, KRAS,
POLE3, SEPSECS, HOXC10, UBA5, ATP5MC1, SACK1C, SNAI2, AKIRIN1, GGTLC1, BBLN, NUTM2A, LAMTOR4, KIAA2013, ALDOC, SOWAHC, GOLGA8M, TRA2A, FBLIM1, TSC22D2, DYNLT1, PITX1, MBTD1, SINHCAF, RRP36, TNNT2,
TMEM97, TEN1, JMJD6, JUNB, TWF1, RSAD1, HNRNPA1L2, ARHGEF5, SCYL1, PARS2, FADD, TIPARP, SPINT1, NXT1, HSF1, EXOC8, UQCC3, GGNBP2, CA5A, UXS1, FAAP20, DOCK5, CHTOP, MED23
